Compound: Indolophenanthridine
Species: Homo sapiens
Database: DSigDB
Evidence: ChEMBL activity

Targets (8):
- MAPT (microtubule associated protein tau): Potency 11220.2 nM; Potency 7943.3 nM
- RUNX1 (RUNX family transcription factor 1): Potency 11175.0 nM
- EHMT2 (euchromatic histone lysine methyltransferase 2): Potency 12589.3 nM
- KDM4E (lysine demethylase 4E): Potency 10000.0 nM
- CYP3A4 (cytochrome P450 family 3 subfamily A member 4): Potency 5011.9 nM; AC50 5011.87 nM
- ALDH1A1 (aldehyde dehydrogenase 1 family member A1): Potency 15848.9 nM
- CBFB (core-binding factor subunit beta): Potency 11175.0 nM
- CYP1A2 (cytochrome P450 family 1 subfamily A member 2): AC50 316.23 nM
